# oxoglutarate dehydrogenase (succinyl-transferring) activity

Organism: Candida dubliniensis CD36
Source: Gene Ontology annotations
Aspect: molecular function
Evidence codes: IEA electronic annotation

Catalysis of the reaction: N(6)-[(R)-lipoyl]-L-lysyl-[dihydrolipoyllysine-residue succinyltransferase] + 2-oxoglutarate + H+ = N(6)-[(R)-S(8)-succinyldihydrolipoyl]-L-lysyl-[dihydrolipoyllysine-residue succinyltransferase] + CO2.

Genes annotated directly (1):
- KGD1 (alpha-ketoglutarate dehydrogenase): enables, IEA

Identifier: GO:0004591
Synonyms: oxoglutarate dehydrogenase (lipoamide) activity
Parent terms: is a oxidoreductase activity, acting on the aldehyde or oxo group of donors, disulfide as acceptor
